# Transforming Growth Factor Beta Receptor Signaling Pathway (GO:0007179)

Organism: Homo sapiens
Source: Enrichr library GO Biological Process 2026
Set type: genes annotated to a Gene Ontology biological process
Resource: http://www.geneontology.org/

Genes (79):
- ACVR1 (activin A receptor type 1)
- ACVRL1 (activin A receptor like type 1)
- ADAM9 (ADAM metallopeptidase domain 9)
- APOA1 (apolipoprotein A1)
- APPL1 (adaptor protein, phosphotyrosine interacting with PH domain and leucine zipper 1)
- APPL2 (adaptor protein, phosphotyrosine interacting with PH domain and leucine zipper 2)
- ARRB2 (arrestin beta 2)
- BAMBI (BMP and activin membrane bound inhibitor)
- BMPR1A (bone morphogenetic protein receptor type 1A)
- CDH5 (cadherin 5)
- CDKN2B (cyclin dependent kinase inhibitor 2B)
- CITED1 (Cbp/p300 interacting transactivator with ED-rich tail 1)
- CLDN5 (claudin 5)
- COL1A2 (collagen type I alpha 2 chain)
- COL3A1 (collagen type III alpha 1 chain)
- DAB2 (DAB adaptor protein 2)
- DUSP22 (dual specificity phosphatase 22)
- EID2 (EP300 interacting inhibitor of differentiation 2)
- ENG (endoglin)
- FERMT2 (FERM domain containing kindlin 2)
- FMOD (fibromodulin)
- FNTA (farnesyltransferase, CAAX box, subunit alpha)
- FOS (Fos proto-oncogene, AP-1 transcription factor subunit)
- FOXH1 (forkhead box H1)
- FSHB (follicle stimulating hormone subunit beta)
- FURIN (furin, paired basic amino acid cleaving enzyme)
- GCNT2 (glucosaminyl (N-acetyl) transferase 2 (I blood group))
- GDF10 (growth differentiation factor 10)
- GDF11 (growth differentiation factor 11)
- GDF15 (growth differentiation factor 15)
- GDF5 (growth differentiation factor 5)
- GDF9 (growth differentiation factor 9)
- HPGD (15-hydroxyprostaglandin dehydrogenase)
- ID1 (inhibitor of DNA binding 1)
- ITGB1 (integrin subunit beta 1)
- ITGB5 (integrin subunit beta 5)
- JUN (Jun proto-oncogene, AP-1 transcription factor subunit)
- LEFTY1 (left-right determination factor 1)
- LRRC32 (leucine rich repeat containing 32)
- LTBP2 (latent transforming growth factor beta binding protein 2)
- LTBP3 (latent transforming growth factor beta binding protein 3)
- MAP3K7 (mitogen-activated protein kinase kinase kinase 7)
- MSTN (myostatin)
- NLK (nemo like kinase)
- NRROS (negative regulator of reactive oxygen species)
- PIAS2 (protein inhibitor of activated STAT 2)
- PSG9 (pregnancy specific beta-1-glycoprotein 9)
- PTK2 (protein tyrosine kinase 2)
- PTPRK (protein tyrosine phosphatase receptor type K)
- PXN (paxillin)
- RGCC (regulator of cell cycle)
- SIRT1 (sirtuin 1)
- SKI (SKI proto-oncogene)
- SMAD1 (SMAD family member 1)
- SMAD2 (SMAD family member 2)
- SMAD3 (SMAD family member 3)
- SMAD4 (SMAD family member 4)
- SMAD5 (SMAD family member 5)
- SMAD7 (SMAD family member 7)
- SMAD9 (SMAD family member 9)
- SRC (SRC proto-oncogene, non-receptor tyrosine kinase)
- STAT3 (signal transducer and activator of transcription 3)
- TGFB1 (transforming growth factor beta 1)
- TGFB2 (transforming growth factor beta 2)
- TGFB3 (transforming growth factor beta 3)
- TGFBR1 (transforming growth factor beta receptor 1)
- TGFBR2 (transforming growth factor beta receptor 2)
- TGFBR3 (transforming growth factor beta receptor 3)
- TGFBR3L (transforming growth factor beta receptor 3 like)
- TGFBRAP1 (transforming growth factor beta receptor associated protein 1)
- USP15 (ubiquitin specific peptidase 15)
- USP9X (ubiquitin specific peptidase 9 X-linked)
- USP9Y (ubiquitin specific peptidase 9 Y-linked)
- WFIKKN1 (WAP, follistatin/kazal, immunoglobulin, kunitz and netrin domain containing 1)
- WFIKKN2 (WAP, follistatin/kazal, immunoglobulin, kunitz and netrin domain containing 2)
- ZFYVE9 (zinc finger FYVE-type containing 9)
- ZMIZ1 (zinc finger MIZ-type containing 1)
- ZMIZ2 (zinc finger MIZ-type containing 2)
- ZYX (zyxin)
